GO term: mammary gland epithelial cell proliferation
Species: Sus scrofa
Database: Gene Ontology annotations
Description: The multiplication or reproduction of mammary gland epithelial cells, resulting in the expansion of a cell population. Mammary gland epithelial cells make up the covering of surfaces of the mammary gland. The mammary gland is a large compound sebaceous gland that in female mammals is modified to secrete milk.
Identifier: GO:0033598
Parent terms: is a epithelial cell proliferation; part of mammary gland epithelium development
Aspect: biological process
Evidence codes: IEA electronic annotation; ISS sequence or structural similarity

Genes annotated directly (2):
- ID2 (inhibitor of DNA binding 2): involved in, ISS; IEA
- EPHA2 (EPH receptor A2): involved in, IEA
